GO term: negative regulation of mRNA catabolic process
Species: Sus scrofa
Database: Gene Ontology annotations
Description: Any process that stops, prevents or reduces the frequency, rate or extent of mRNA catabolic process.
Identifier: GO:1902373
Synonyms: down regulation of mRNA breakdown; down regulation of mRNA catabolic process; down regulation of mRNA catabolism; down regulation of mRNA degradation; down-regulation of mRNA breakdown; down-regulation of mRNA catabolic process
Parent terms: is a positive regulation of gene expression; is a regulation of mRNA catabolic process; is a negative regulation of RNA catabolic process; is a negative regulation of mRNA metabolic process
Regulates: negatively regulates mRNA catabolic process
Child terms with annotated genes: mRNA stabilization (45); negative regulation of deadenylation-dependent decapping of nuclear-transcribed mRNA (1); negative regulation of nuclear-transcribed mRNA catabolic process, deadenylation-dependent decay (10); negative regulation of mitochondrial mRNA catabolic process (2); negative regulation of nuclear-transcribed mRNA catabolic process, nonsense-mediated decay (6)
Aspect: biological process
Evidence codes: IEA electronic annotation

Genes annotated directly (3):
- FXR1 (FMR1 autosomal homolog 1): involved in, IEA
- PKP1 (plakophilin 1): involved in, IEA
- PKP3 (plakophilin 3): involved in, IEA

Further genes annotated to more specific terms (54):
A1CF ADARB2 ANGEL2 APOBEC1 AXIN2 BOLL CSDE1 DHX34 DHX9 DND1 E2F1 EIF4ENIF1 ELAVL4 FAM76B FBLL1 GDNF HNRNPD IGF2BP1 IGF2BP2 IGF2BP3 IKBKE LARP1 LARP1B LOC102165761 LRPPRC
MAPKAPK2 MEIOC METTL14 MYD88 NBAS NOCT NRDE2 PABPC1 PAIP1 PRRC2A QKI RBM24 RBM47 SLIRP TARDBP TENT4A TENT4B TENT5A TENT5B TENT5C TENT5D THRAP3 TIRAP TRAF2 TRAF5
UPF3A VIP YBX1 ZC3H14
